Organism: Homo sapiens
Source: Harmonizome dataset Pathway Commons Protein-Protein Interactions
Set type: interacting protein
Association: protein-protein associations from low-throughput or high-throughput protein-protein interaction data
Measurement: association by data aggregation

Genes (53):
SUMO2, CDH1, SP1, GSK3A, PLK1, CDC27, HSP90AB1, CCND2, CDK6, UBC, PPP2R1B, CCNB2, CDK2, CCND1, CDC25B, TCF7L2, PPP2CB, PPP2CA, ANKRD12, CCNA1, PPP2R2A, CCNE1, RB1, CHEK2, BANP,
CCND3, HSP90AA1, CDK4, CREBBP, CHEK1, MAP2K1, DHX29, FOXO3, CDC37, TRMT13, GORASP2, CCNA2, TOP2A, CTNNB1, ZBTB3, OS9, ACAT1, CCNB1, SMAD3, SUMO1, UBE2I, BCL6, ESR1, PPP2R1A, FZR1,
JMY, STAT3, CDK1

Set: FOXM1
forkhead box M1. The protein encoded by this gene is a transcriptional activator involved in cell proliferation. The encoded protein is phosphorylated in M phase and regulates the expression of several cell cycle genes, such as cyclin B1 and cyclin D1. Several transcript variants encoding different isoforms have been found for this gene. [provided by RefSeq, Jul 2011] (NCBI Entrez Gene Database, 2305)
Link: http://www.ncbi.nlm.nih.gov/gene/2305
